PD080841
Homo sapiens, Probes & Drugs

Targets (4):
- NR3C1 (nuclear receptor subfamily 3 group C member 1): biochemical pActivity 9.7; cellular pActivity 9.7
- NR3C2 (nuclear receptor subfamily 3 group C member 2): biochemical pActivity 8.0
- PGR (progesterone receptor): biochemical pActivity 6.72
- AR (androgen receptor): biochemical pActivity 6.82
